Organism: Homo sapiens
Source: Probes & Drugs

Targets (6):
- HTR2C (5-hydroxytryptamine receptor 2C): cellular pActivity 6.11
- HTR7 (5-hydroxytryptamine receptor 7): biochemical pActivity 7.28; cellular pActivity 6.87
- HTR2B (5-hydroxytryptamine receptor 2B): cellular pActivity 6.3
- HTR3A (5-hydroxytryptamine receptor 3A): cellular pActivity 6.15
- HTR5A (5-hydroxytryptamine receptor 5A): cellular pActivity 5.91
- HTR2A (5-hydroxytryptamine receptor 2A): cellular pActivity 6.33

Compound: PD133263
